proton-transporting ATP synthase activity, rotational mechanism
Danio rerio, Gene Ontology annotations

Enables the synthesis of ATP from ADP and phosphate by the transfer of protons from one side of a membrane to the other by a rotational mechanism driven by a gradient according to the reaction: ADP + phosphate + 5 H+(out) => ATP + H2O + 4 H+(in).

Identifier: GO:0046933
Synonyms: hydrogen ion transporting ATP synthase activity, rotational mechanism
Parent terms: is a proton channel activity; is a ligase activity
Aspect: molecular function
Evidence codes: IBA biological aspect of ancestor; IEA electronic annotation

Genes annotated directly (4):
- atp5f1c (ATP synthase F1 subunit gamma): contributes to, IBA | enables, IEA
- atp5f1e (ATP synthase F1 subunit epsilon): contributes to, IBA | enables, IEA
- atp5mf (ATP synthase membrane subunit f): contributes to, IBA
- si:dkey-21c1.4 (si:dkey-21c1.4): contributes to, IBA
